GO term: Spemann organizer formation
Species: Canis lupus familiaris
Database: Gene Ontology annotations
Description: Formation of the specialized region on the dorsalmost side of the embryo that acts as the main signaling center establishing the vertebrate body plan.
Identifier: GO:0060061
Synonyms: Spemann's organizer formation; Spemann-Mangold organizer formation
Parent terms: is a anatomical structure formation involved in morphogenesis; part of developmental induction
Aspect: biological process
Evidence codes: IBA biological aspect of ancestor; IEA electronic annotation

Genes annotated directly (3):
- FZD5 (frizzled class receptor 5): involved in, IEA
- C12orf43: involved in, IBA; IEA
- WNT1 (Wnt family member 1): involved in, IEA
